Gene set: Keratoacanthoma
Species: Homo sapiens
Database: Harmonizome dataset DisGeNET Gene-Disease Associations
Link: https://www.disgenet.org/browser/0/1/0/C0022572
Set type: disease
Association: gene-disease associations curated from genetic association studies
Measurement: genetic association by data aggregation from genome-wide association and other genetic association studies

Genes (72):
TGFB1, MST1, CTNNB1, PTGS2, FAS, MMP19, MMP10, MLH1, PIK3CA, MYC, MSMB, SPZ1, LTA, IL13, PMS2, FGFR3, CDKN1A, LMLN, TNFRSF8, CCND1, DMKN, REEP5, THBS1, CDKN2A, S100A9,
ZHX2, PVR, MMP9, CD44, TNF, MMP7, HIPK2, TMPRSS13, AREG, STK11, MMP1, RMDN3, SDC1, MSH6, TERT, RAF1, XPC, BRAF, SLC2A1, FAP, B3GAT1, IL3RA, HRAS, MT-CO2, MSH2,
AFAP1L2, CDKN1B, GPT, MAP2K7, DERL2, PI3, CRISP2, S100A7, APC, NME1, CD274, PCNA, PRSS55, MMP2, EGFR, MRC1, MAP3K11, KRT17, MOGS, TP53, MMP13, BCL2
